GO term: regulation of rDNA heterochromatin formation
Species: Caenorhabditis elegans
Database: Gene Ontology annotations
Description: Any process that modulates the rate, frequency, or extent of rDNA heterochromatin formation.
Identifier: GO:0061187
Synonyms: regulation of ribosomal DNA heterochromatin assembly
Parent terms: is a regulation of heterochromatin formation
Regulates: regulates rDNA heterochromatin formation
Aspect: biological process
Evidence codes: IMP mutant phenotype

Genes annotated directly (1):
- dao-5 (Nucleolar protein dao-5): involved in, IMP PMID:24722283
